ZNF232
Homo sapiens, miEAA, NPInter mature

microRNAs (14):
- hsa-miR-320b
- hsa-miR-320c
- hsa-miR-320d
- hsa-miR-330-3p
- hsa-miR-362-5p
- hsa-miR-379-3p
- hsa-miR-4265
- hsa-miR-4296
- hsa-miR-4322
- hsa-miR-4429
- hsa-miR-541-3p
- hsa-miR-654-3p
- hsa-miR-92a-2-5p
- hsa-miR-98-5p
